# choroid coloboma

Organism: Homo sapiens
Source: Harmonizome dataset HPO Gene-Disease Associations
Set type: phenotype
Association: gene-phenotype associations by mapping disease genes to disease phenotypes
Measurement: association by data aggregation

A congenital defect in which a portion of choroid is not developed and the corresponding region of the retina is atrophic. (Human Phenotype Ontology, HP_0000611)

Genes (50):
- ACTB (actin beta)
- ACTG1 (actin gamma 1)
- AHI1 (Abelson helper integration site 1)
- AKT1 (AKT serine/threonine kinase 1)
- BCOR (BCL6 corepressor)
- BMP4 (bone morphogenetic protein 4)
- C12orf57 (chromosome 12 open reading frame 57)
- CASK (calcium/calmodulin dependent serine protein kinase)
- CC2D2A (coiled-coil and C2 domain containing 2A)
- CCDC22 (CCC complex scaffolding subunit CCDC22)
- CEP290 (centrosomal protein 290)
- CEP41 (centrosomal protein 41)
- CHD7 (chromodomain helicase DNA binding protein 7)
- CHN1 (chimerin 1)
- CLDN19 (claudin 19)
- CRYBA4 (crystallin beta A4)
- FGF3 (fibroblast growth factor 3)
- HHAT (hedgehog acyltransferase)
- INPP5E (inositol polyphosphate-5-phosphatase E)
- KDM6A (lysine demethylase 6A)
- KMT2D (lysine methyltransferase 2D)
- LRP2 (LDL receptor related protein 2)
- MKS1 (MKS transition zone complex subunit 1)
- NAA10 (N-alpha-acetyltransferase 10, NatA catalytic subunit)
- PAX2 (paired box 2)
- PIGL (phosphatidylinositol glycan anchor biosynthesis class L)
- PORCN (porcupine O-acyltransferase)
- PTEN (phosphatase and tensin homolog)
- RAB18 (RAB18, member RAS oncogene family)
- RAB3GAP1 (RAB3 GTPase activating protein catalytic subunit 1)
- RAB3GAP2 (RAB3 GTPase activating non-catalytic protein subunit 2)
- RPGRIP1L (RPGRIP1 like)
- RS1 (retinoschisin 1)
- SALL1 (spalt like transcription factor 1)
- SALL4 (spalt like transcription factor 4)
- SEMA3E (semaphorin 3E)
- SIX6 (SIX homeobox 6)
- TBC1D20 (TBC1 domain family member 20)
- TBX22 (T-box transcription factor 22)
- TFAP2A (transcription factor AP-2 alpha)
- TMEM114 (transmembrane protein 114)
- TMEM138 (transmembrane protein 138)
- TMEM216 (transmembrane protein 216)
- TMEM231 (transmembrane protein 231)
- TMEM237 (transmembrane protein 237)
- TMEM67 (transmembrane protein 67)
- VSX2 (visual system homeobox 2)
- WASHC5 (WASH complex subunit 5)
- YAP1 (Yes1 associated transcriptional regulator)
- ZNF423 (zinc finger protein 423)

Link: http://compbio.charite.de/hpoweb/showterm?id=HP:0000611
